Organism: Mus musculus
Source: Alliance of Genome Resources disease annotations
Evidence codes: IEA electronic annotation; TAS traceable author statement

Associated genes (1):
- Ntrk1 (neurotrophic tyrosine kinase, receptor, type 1): implicated, TAS (Ntrk1<tm1Bbd>) PMID:8145823; TAS (Ntrk1<tm1Par>) PMID:10681461 | implicated via orthology, IEA based on NTRK1 (Hsa)

Disease: congenital insensitivity to pain with anhidrosis
A hereditary sensory and autonomic neuropathy characterized by insensitivity to pain and anhidrosis that has material basis in homozygous or compound heterozygous mutation in the NTRK1 gene on chromosome 1q23.
Identifier: DOID:0070146
Synonyms: CIPA; congenital pain insensitivity with anhidrosis; congenital sensory neuropathy with anhidrosis; familial dysautonomia type II; hereditary sensory and autonomic neuropathy 4; hereditary sensory and autonomic neuropathy IV
Parent terms: is a hereditary sensory and autonomic neuropathy; is a autosomal recessive disease; is a anhidrosis; is a Congenital Pain Insensitivity
